# positive regulation of DNA recombination

Organism: Mus musculus
Source: Gene Ontology annotations
Aspect: biological process
Evidence codes: IMP mutant phenotype

Any process that activates or increases the frequency, rate or extent of DNA recombination.

Genes annotated directly (1):
- Zcwpw1 (zinc finger, CW type with PWWP domain 1): involved in, IMP (occurs in spermatocyte; happens during meiotic prophase I; part of spermatogenesis) PMID:31453335

Further genes annotated to more specific terms (82):
- Actb (actin, beta)
- Actl6a (actin-like 6A)
- Actr2 (actin related protein 2)
- Arid2 (AT-rich interaction domain 2)
- Atad5 (ATPase family, AAA domain containing 5)
- Atm (ataxia telangiectasia mutated)
- Blm (Bloom syndrome, RecQ like helicase)
- Brd8 (bromodomain containing 8)
- Cd28 (CD28 antigen)
- Cd40 (CD40 antigen)
- Clcf1 (cardiotrophin-like cytokine factor 1)
- Crebbp (CREB binding protein)
- Dmap1 (DNA methyltransferase 1-associated protein 1)
- Ep400 (E1A binding protein p400)
- Epc1 (enhancer of polycomb homolog 1)
- Epc2 (enhancer of polycomb homolog 2)
- Ercc6 (excision repair cross-complementing rodent repair deficiency, complementation group 6)
- Exosc3 (exosome component 3)
- Exosc6 (exosome component 6)
- Fancb (Fanconi anemia, complementation group B)
- Fus (fused in sarcoma)
- H2ax (H2A.X variant histone)
- Hdgfl2 (HDGF like 2)
- Helq (helicase, POLQ-like)
- Hmces (5-hydroxymethylcytosine (hmC) binding, ES cell specific)
- Ifng (interferon gamma)
- Il2 (interleukin 2)
- Il4 (interleukin 4)
- Ing3 (inhibitor of growth family, member 3)
- Kat5 (K(lysine) acetyltransferase 5)
- Khdc3 (KH domain containing 3, subcortical maternal complex member)
- Kmt5b (lysine methyltransferase 5B)
- Kmt5c (lysine methyltransferase 5C)
- Mad2l2 (MAD2 mitotic arrest deficient-like 2)
- Mbtd1 (mbt domain containing 1)
- Mdc1 (mediator of DNA damage checkpoint 1)
- Meaf6 (MYST/Esa1-associated factor 6)
- Mlh1 (mutL homolog 1)
- Morf4l1 (mortality factor 4 like 1)
- Morf4l2 (mortality factor 4 like 2)
- Mrgbp (MRG/MORF4L binding protein)
- Mrnip (MRN complex interacting protein)
- Msh2 (mutS homolog 2)
- Nsd2 (nuclear receptor binding SET domain protein 2)
- Ooep (oocyte expressed protein)
- Pagr1a (PAXIP1 associated glutamate rich protein 1A)
- Parp1 (poly (ADP-ribose) polymerase family, member 1)
- Paxip1 (PAX interacting (with transcription-activation domain) protein 1)
- Peli1 (pellino 1)
- Pias4 (protein inhibitor of activated STAT 4)
- Pms2 (PMS1 homolog2, mismatch repair system component)
- Prdm9 (PR domain containing 9)
- Prmt1 (protein arginine N-methyltransferase 1)
- Ptprc (protein tyrosine phosphatase receptor type C)
- Rad51ap1 (RAD51 associated protein 1)
- Redic1 (regulator of DNA class I crossover intermediates 1)
- Rif1 (replication timing regulatory factor 1)
- Rnf126 (ring finger protein 126)
- Rnf8 (ring finger protein 8)
- Ruvbl1 (RuvB-like AAA ATPase 1)
- Ruvbl2 (RuvB-like AAA ATPase 2)
- Shld1 (shieldin complex subunit 1)
- Shld2 (shieldin complex subunit 2)
- Shld3 (shieldin complex subunit 3)
- Skp2 (S-phase kinase-associated protein 2)
- Stat6 (signal transducer and activator of transcription 6)
- Tbx21 (T-box 21)
- Tfrc (transferrin receptor)
- Tgfb1 (transforming growth factor, beta 1)
- Timeless (timeless circadian clock 1)
- Tnfsf13 (tumor necrosis factor (ligand) superfamily, member 13)
- Tnfsf4 (tumor necrosis factor (ligand) superfamily, member 4)
- Trp53bp1 (transformation related protein 53 binding protein 1)
- Trrap (transformation/transcription domain-associated protein)
- Ube2b (ubiquitin-conjugating enzyme E2B)
- Uchl3 (ubiquitin carboxyl-terminal esterase L3 (ubiquitin thiolesterase))
- Uchl4 (ubiquitin carboxyl-terminal esterase L4)
- Vps72 (vacuolar protein sorting 72)
- Was (Wiskott-Aldrich syndrome)
- Wdr48 (WD repeat domain 48)
- Wrap53 (WD repeat containing, antisense to Trp53)
- Yeats4 (YEATS domain containing 4)

Identifier: GO:0045911
Synonyms: up regulation of DNA recombination; up-regulation of DNA recombination; upregulation of DNA recombination
Parent terms: is a regulation of DNA recombination; is a positive regulation of DNA metabolic process
Regulates: positively regulates DNA recombination
Child terms with annotated genes: positive regulation of reciprocal meiotic recombination (4); positive regulation of isotype switching (31); positive regulation of double-strand break repair via homologous recombination (48)
